# PMC2180215__F1

Organism: Homo sapiens
Source: Harmonizome dataset PFOCR Pathway Figure Associations 2023
Set type: pathway

Comparison of the protein kinase/phosphatase signaling pathways in flies, worms, and humans (see text for description) (Pathway Figure Optical Character Recognition, )

Genes (9):
- LCK (LCK proto-oncogene, Src family tyrosine kinase)
- MYD88 (MYD88 innate immune signal transduction adaptor)
- SRC (SRC proto-oncogene, non-receptor tyrosine kinase)
- SYK (spleen associated tyrosine kinase)
- PTEN (phosphatase and tensin homolog)
- GRB2 (growth factor receptor bound protein 2)
- MSN (moesin)
- CDC42 (cell division cycle 42)
- ZAP70 (zeta chain of T cell receptor associated protein kinase 70)

Study: PMC2180215
Link: https://pfocr.wikipathways.org/figures/PMC2180215__F1.html
